Organism: Saccharomyces cerevisiae S288C
Source: Alliance of Genome Resources disease annotations
Evidence codes: IEA electronic annotation

Associated genes (1):
- MIX17 (Mix17p): implicated via orthology, IEA based on CHCHD2 (Hsa), Chchd2 (Dme)

Disease: Parkinson's disease 22
A late onset Parkinson's disease that has material basis in autosomal dominant inheritance of heterozygous mutation in the CHCHD2 gene, which encodes coiled-coil-helix-coiled-coil-helix domain containing protein 2, on chromosome 7p11.2.
Identifier: DOID:0080504
Synonyms: autosomal dominant Parkinson's disease 22; CHCHD2-RELATED CONDITION; PARK22; Parkinson disease 22, autosomal dominant
Parent terms: is a autosomal dominant disease; is a late onset Parkinson's disease
